Organism: Caenorhabditis elegans
Source: Alliance of Genome Resources curated wild-type expression

Genes expressed here (2):
- pha-1 (F-box domain-containing protein;FTH domain-containing protein): (Nematoda Life Stage, in situ reporter) PMID:7607088
- hlh-1 (Myoblast determination protein 1 homolog): (Nematoda Life Stage, immunohistochemistry) PMID:2175254; (Nematoda Life Stage, RNA in situ) PMID:7607073

Structure: Cappaaa
Embryonic cell of pedigree Cappaaa.
Identifier: WBbt:0006182
Parent terms: is a body wall muscle cell from C lineage; is a embryonic cell; is a DLL muscle
